microRNA set: GO0048619 embryonic hindgut morphogenesis
Species: Mus musculus
Database: miEAA, miRWalk GO mature

microRNAs (5):
mmu-miR-124-3p, mmu-miR-210-3p, mmu-miR-30e-5p, mmu-miR-362-5p, mmu-miR-758-3p
